Gene set: positive regulation of heart rate
Species: Homo sapiens
Database: Harmonizome dataset GO Biological Process Annotations 2025
Description: Any process that activates or increases the frequency or rate of heart contraction. (Gene Ontology, GO_0010460)
Link: http://amigo.geneontology.org/amigo/term/GO:0010460
Set type: biological process
Association: gene-biological process associations from curated gene annotations
Measurement: association by literature curation

Genes (15):
- HRC (histidine rich calcium binding protein)
- EDN2 (endothelin 2)
- EDN1 (endothelin 1)
- KCNQ1 (potassium voltage-gated channel subfamily Q member 1)
- ADM (adrenomedullin)
- PDE4D (phosphodiesterase 4D)
- TRPM4 (transient receptor potential cation channel subfamily M member 4)
- ADM2 (adrenomedullin 2)
- SCN3B (sodium voltage-gated channel beta subunit 3)
- TPM1 (tropomyosin 1)
- ATP2A2 (ATPase sarcoplasmic/endoplasmic reticulum Ca2+ transporting 2)
- NPPA (natriuretic peptide A)
- EDN3 (endothelin 3)
- RYR2 (ryanodine receptor 2)
- ADM5 (adrenomedullin 5 (putative))
